Organism: Homo sapiens
Source: Harmonizome dataset DISEASES Text-mining Gene-Disease Association Evidence Scores
Set type: disease
Association: gene-disease associations from automated text-mining of biomedical literature
Measurement: association by text-mining

Genes (1644):
ALB PTH ACE REN CD79A NPHS1 CST3 FBXL20 AVP NPHS2 CRP B2M AQP2 LRSAM1 FGF23 EPO TGFB1 POMC INS FN1 ALPL ALPP ALPG LRP2 NPPA
LYZ CABIN1 LCN2 THY1 TF CRH AGXT UMOD MPO PRTN3 AVPR2 CCL2 SYNPO FTH1 KL EDA MB IL6 CD4 FTL CD2AP PKD1 SOD2 TNF NR3C2
CRHR1 SPP1 COL4A3 MPV17 KCNJ1 AGT KNTC1 IGF1 ACTN4 CASR CLCN5 CLCNKB PIGA CAT SLC12A3 NPHP1 ICAM1 SCNN1G TRIAP1 APOL1 AHSG DNAH8 NOS3 WNK4 COL4A5
MYH9 VDR EDN1 SERPINC1 MGAM IL1B CCN2 WT1 F2 C3 PKD1P6 PLA2R1 APOB ANXA7 HAVCR1 BGLAP PCNA CUBN LEP F3 CLDN16 GPX1 GPX5 GPX4 SLC12A1
TNNT2 DECR1 GOT2 CYCS KNG1 VWF BMP7 SERPINE1 COL4A4 TTR BSND KIRREL1 SPG7 LCAT LPA CALCA AGTR1 WNK1 NPHP4 TRPC6 MTOR GLA UCN CD68 HPR
CFP HP PLG CFH SMAD2 PIK3C2A CD55 MGP VCAM1 PAX2 APRT CD59 HMOX1 VEGFA PKD2 HAMP EDNRA GOT1 TNFRSF11B GGT1 ATP6V1B1 RARA NPHP3 SCNN1A ADM
PDXP AMBP ST8SIA2 CYGB TRH CDKN2A NR3C1 CASP3 APOE INVS PLA2G1B APOA1 FLT1 PTGS2 SMAD3 THBD SCNN1B NPY CR1 EPOR HSP90AA1 OSGEP GRHPR ADAMTS13 CHRM3
PGF NPS HLA-C AQP3 ACE2 OCRL MMP2 CD46 GNRH1 PIGN CA2 HBA2 F8 LPL CSN1S1 CLCNKA SLC22A8 AQP1 ATP6V0A4 SELP SLC4A1 HNF1B IL2 WFS1 CFHR5
HLA-A SLC3A1 TNNI3 TJP1 TIMP1 PDGFB C1GALT1C1 ACP3 FOS ATP6AP2 GCG STING1 STX2 SERPINB7 CDH1 INF2 CD44 PRL ATP12A SLK ATP4A MMP9 HBA1 TAC1 MME
GHRL RRBP1 SMAD7 C1GALT1 TINAG PPIG AKT1 IL10 PPARG IGFBP3 CXCL8 APOC3 HMGCR TLR4 SST SLC22A12 CRHR2 GAST TNFSF13B SLC7A9 KLK3 SMARCAL1 TSPO NOX4 CTNS
PTPRO IL2RA PON1 IL18 PLAT PTHLH C5AR1 PLCE1 MLX PPBP GHRH SLC22A6 UPK3A ILK CLDN19 SELE CFB BAX CD34 SGK1 SDC2 GUSB COG2 FGD1 HAO2
UCN2 UTS2 CRHBP PROS1 CASK IL1A DCLK3 SAA1 SLC4A4 NEK8 FCGR2A HAO1 MTHFR SLC26A6 GSTA1 SERPINF2 DNTT HBEGF PKHD1 JUN IGFBP1 GSTA4 KLHL3 NME1-NME2 IL1RN
ANXA5 GSTA2 G6PD DPP4 CCR2 CD40LG GSTA3 ADIPOQ NPPB TLR9 NOS2 NGF CPN1 FGF1 TFRC HLA-DRB1 GC MN1 AKR1B1 GSR TLR7 FOXP3 CD19 PER1 CYP3A4
IFNA1 F12 RNASEH2A SLC2A9 PF4 HPRT1 FRAS1 LMX1B NID1 APOA2 ITGAM MMD NME2 F5 MEFV GAPDH FGF2 SLC26A1 CCR5 CP CFI CARD17P GHR DCN CMA1
CES5A S100A4 CEP290 AHR EMP1 FCGR2B LAP3 TRPV5 NPPC STAT3 THBS1 ATP2C1 TNFRSF1B APCS CD40 EYA1 DPAGT1 CFHR1 AGER SHROOM3 AFP MYO1E SERPINA7 PER2 IL4
ERAS CXCL10 SCGB1A1 GPX3 HSD11B2 AHI1 FREM1 TALDO1 CNDP1 ADCY2 SEBOX GNS RAC3 DDN SLC34A1 IGFBP2 GLB1 TIMP2 CFD RETN MIF RAC1 CXCL16 TP53 ALAD
C4A TBXAS1 CYP27B1 F7 CYP24A1 GDNF P2RX3 C1S TMEM67 TLR2 AQP11 STX1A DLL1 ITGA2B HLA-B RCHY1 SRC RBMS2 TRPV1 ACTG1 LTF ACTB CCL5 HIF1A CD5
DDAH1 DUOX1 TNFRSF1A PTH1R UPK1A TRPM6 APPL1 UCN3 COL4A6 FBXO32 ADORA1 ARHGEF12 GAL S100G OFD1 SCARB2 TNS2 ELMO1 CSGALNACT1 PLAU SIX2 HBE1 MEOX2 HMGB1 CR2
GGT2P AGTR2 ELANE CLDN14 SLC34A3 CYBA HPX SERPINA4 DUOX2 CTLA4 CUL3 SLC6A7 CCR1 BGN PTGDS CFHR3 HPSE UPK2 FASLG GAS6 COX5A IQCB1 BCKDHA PCLAF CYLD
XDH HSPA4 TLR3 GATM DPEP1 ROBO2 IRX2-DT SDCCAG8 SLC14A2 NEK9 PPARA NLRP3 BCHE AAAS MYD88 SLC9A3 RUNX2 NT5C KLK1 CD80 SRY MIR192 CX3CR1 RAPGEF1 AQP6
CYP11B2 CCL3 CALM3 CYP2B6 IL17A ESPN NPR1 CMIP GUCY2C CALM1 LAMB2 EZR RPGRIP1L CALM2 CXCR1 CXCR3 F9 COL1A2 NFKBIA EVL SMPDL3B CC2D2A SCARB1 CLU SAA2
PRRC2A SREBF2 TNFRSF12A FMN1 FREM2 NFE2L2 ADA EIF2AK3 RBP4 APOH NEDD4L TAP1 IFT88 AQP7 FCGR3B SELL IFNA2 MAPK3 ZNF135 MARS1 CSF2 SLC2A6 TNC NOS1 ETV3
CXCL1 ADD1 MET SOST PTPRU SALL1 TSC2 LDLR ADRA1D FGFR1 ANGPT1 PDSS2 MCAM ADRB1 STAT1 MKS1 ABO MDH1 P2RX2 JAK2 SLC13A2 CD276 XPO4 LIG3 PTPRC
TFPI OR4F29 SHD MDH2 PTGS1 B9D2 NOTCH1 ITGA4 EGFR ALMS1 FCGR3A AOC3 TACR1 AXL AQP4 ANGPT2 CTSG BMP2 KDR SLC22A2 OR10T2 ANPEP UPK1B UBE2Q2 CKAP4
CBLIF CSF1 CORT H2AC20 H2AC18 H2AC19 TES ENPEP SERPINA6 DNASE1 RANBP3 MAPK8 LCK KIRREL3 SLC6A13 CXCL12 LYN TKT NT5E NAMPT HSPG2 PTGIR WTIP PPT1 G6PC1
TMEM60 LEPR CHGA EPHX2 PDPN PIDD1 NTS CCK PDYN LHX1 LY96 STOM TH KEAP1 KAT8 KLKB1 CYP1A2 CD1C CTSL RBMS1 HOGA1 FZD8 HRH2 B9D1 KRT7
ACKR5 ANOS1 LAMP2 CASP8 CD86 PDGFD ITGA2 TRIM37 ITGAL XPNPEP3 GLIS2 VIP INSR HLA-G NCAM1 SERPINB8 AZU1 ACHE MINDY4 FOXG1 PTGER4 CTSB PDGFA DDOST SIRT1
CNDP2 INPP5E COQ2 VCL CRYZ ENO2 SERPINH1 GH1 SCG5 KIRREL2 BMP4 OCLN SLC26A4 RET TREH NAT8 GRP GPANK1 ALPI NDUFA5 HLA-DMA BPI SLC5A4 FREM3 TRPV6
TGFBR2 HLA-DQA1 LIPC ARHGAP4 PC UBB CPB2 GSN FOXI1 BDKRB2 ST6GALNAC2 TG HMGA2 PRF1 DBH ATIC PIGR CEP164 MASP1 CS LGALS3 PDE5A C5 CCL13 CLEC3B
FCGRT SLC26A3 CETP ALLC PHB2 ABCB1 WNK3 CAV1 PLEKHF1 CXCR5 HAND1 CYS1 WDFY2 TGFB3 CARTPT CAMP F10 MPIG6B F13A1 NES SLCO4C1 INPP5A SLC2A2 SLC13A1 WNT9B
FYN AP1M1 BCL2L1 GNB3 SKA1 PER3 C2 CD36 ANG SERPINA2 CBS TAGLN SPARC MMP1 ATP11A HSPD1 CXCL2 KYAT1 CREB1 CD69 RNF34 DDIT3 OPTN C1R TGM4
TMEM245 WNT11 MLN NEUROD1 LDHA SREBF1 ODC1 COL4A1 CDSN HOXB7 MRAP CDKN1A EDN3 ADCYAP1 ESAM PARP1 COQ8B GPI BDKRB1 GZMB TLR1 FGF7 CASP9 ANGPTL4 UBC
MC4R SLC9A1 MMAA UCP2 FCGR1A PGC RAMP2 ALOX5 CYP1A1 PNMT RLN3 CXCL9 PRKN UTS2R CFTR RAG1 ANK1 SOD3 ITIH4 RPS27A SCAP SNRPD1 MBL2 PHEX CTSD
UBR5 WAPL CDKN1B TTC21B EGR1 DNM2 SMURF2 FAM20A PFN3 C3AR1 DDAH2 GJA1 CISD2 IL13 CX3CL1 OR10K2 YME1L1 GJB6 HLA-DQA2 SIGIRR MEN1 REG1A TRPC3 IDH2 GFER
CALB1 ECE1 TMPO ITGA3 SNRNP70 ESR1 MDK KCNMA1 GREM1 CCND1 TTC39A OLR1 SCIN CLCN3 PTAFR GRB2 PODXL NCR3 STAT6 KRT20 NOX1 APOA4 TRAC PKD2L1 HGS
FLNA NEDD4 MKKS ENPP1 KIF3A GNAT3 SP7 NELFCD ARL13B HRAS LAMA5 PLEKHH2 GGCX FRMD3 JAG1 GZF1 EDNRB S100B CLDN1 OR10R2 PKM CXCR2 TBX18 GHSR CORIN
LGALS1 OAT F2RL1 MCTP2 ANKS6 MMP7 CALCRL PAPPA CYP2C9 RNASE3 FAH PYGB NLE1 GSTM2 CLDN7 SLC9A5 PYGL SLC12A7 PXN MBTPS1 CDKN1C CD163 GLO1 HGD PYGM
IL18BP CDK2 CDH16 CDC42 MUC20 RELA AFM KRT84 SLC12A2 CXCL13 MNX1 CD151 CYP7A1 PPARGC1B SOCS3 SLC3A2 TSHZ3 TBX1 BCR GATA3 PABIR1 RDH11 GP1BA KLF15 MMP3
PFKM NAGA PRSS8 CPA6 PIP5K1B PTER SELENBP1 CENPV DDR1 MAPK14 DKK1 GAN PNOC CNTLN FBLL1 AMD1 SLC39A8 SKOR1 NAA50 SMPD1 MSX2 ABCA1 FASN GLP1R SOX9
BABAM1 TFDP2 PIGF MAEA NFAT5 LGALS7 PROM1 HNF1A PRB3 SOCS2 PDGFC GALK2 HLA-DRB4 SERPINB1 PDILT WDR37 AFF2 NBPF15 CTH TNFSF12 MMP14 TGM2 CSH1 EGOT HSP90B1
CYP2E1 MSTN IRF6 KMT2A AMH FCF1 TBXA2R CTSS UTS2B CCL4 ARHGDIA S100A9 IL36A C1QA ANXA9 STK25 PTGES UBD COQ6 STC1 SLC9A2 SLC8A1 ITGB2 IFNB1 BMAL2
CLTRN TXNL4B PRDX5 TBX21 SMUG1 SIX1 TRPV4 NBPF9 FBXO22 MAGI1 BCL2 FBL ITPR1 RGS14 CCL20 SLC13A3 CSH2 ITGB3 ADRA1A RHCG ICAM3 FXYD2 CARS1 P2RX7 IFI30
TMEM216 OXSR1 SDF4 ITPR3 CYP2D7 TGFBR1 ERI1 TPT1 RAMP3 TXN ARL6IP5 HPSE2 SLC47A1 TMEM176A ACTN1 STX1B IMPDH1 AFG2B DSTYK CYP2D6 B3GAT1 STOX1 ETS1 TCN2 MYOCD
MLXIPL UGT1A9 HAND2 FUT4 NHS SERPIND1 PRODH NPNT LAX1 FBN2 CCN3 SDC1 KLF10 AMACR CDIPT PRKD3 MUC1 COL1A1 CYP2C19 STAT4 TNFRSF21 APOC2 GSTT4 OSCAR LAMC1
GSTT1 CLIC5 SLC17A5 TGFB2 SERPINA1 FANCB PRKRIP1 PKLR PATJ NTN1 ARHGAP1 COX6C H1-1 SUMF1 C1QC SYP HSPA8 STK10 TNFSF10 GSTM1 PHF12 SLCO1B1 RPS6KB1 HSPA1A HLA-E
PLA2G7 SMAD4 PTK2B SMAD6 ZCCHC14 S100A12 PRKCSH CD209 EGFL6 VSIG4 LINS1 AOC2 MMUT GSS TLR5 BTBD9 ADIPOR1 UBE2S AZGP1 ADRB2 ZFYVE9 OR5K1 CD63 NDUFS4 CCR7
HES2 SERPINB3 ADO CSF3 PPY ECI1 SDHD KEL SHH HMBS OXT ATP6V1C2 TSEN15 LIPK RDX FGFR2 PAX8 LTA ANXA2 SLC9A9 FKBP4 SERPING1 CXCR6 CANX IBSP
FLCN SYK CNOT2 IGLL5 USF2 GLS2 CCN1 APLNR FEV GCM1 GLCCI1 NR1H4 SRMS PROP1 NPTX2 ZHX1 APOL2 MSN IGLV3-9 NPTXR BTK SLC26A7 TRPM7 LECT2 LRPAP1
PRKAG2 DAND5 VIM IGLL1 LCA10 SPINK1 EXOC6B TFE3 COL18A1 NHERF1 FCN2 GALNT2 NDUFS3 AQP5 GLS LRIG2 CRYGN LACTB MEA1 IL3 DES TOP1 VCAN JMJD6 CD1D
SFI1 ELP1 IRS1 TNFSF11 LOX MAFB RPGRIP1 SV2B IGHA1 IDH1 ACOT13 VASP RIPK1 KRT19 CDR1 MIB2 SLC7A7 DAXX DRC7 MPV17L NTSR1 CC2D2B PEX11A KRT18 F2R
HIF1AN PAOX TSLP SLC11A2 MMP12 IFNG LDHAL6A H3-7 CDH5 RIGI AP1M2 TRAF2 MECOM INHBA CD72 SPTA1 INPP5B TMEM51 MIP CNR1 KLHL27 MICA PSMC6 KIR2DL3 BCL2L11
H3-3B H3-3A AMY2A NQO1 TBK1 ENTPD1 IGF2 CHN2 GALNT3 NOG IGLV1-47 MFGE8 PITX1 NGFR PDCD1 CSF1R TIMP3 HPD HDAC2 EDN2 IAPP IARS1 PPAN EGLN2 HCRT
BDNF GADD45G CALD1 FBRS PLGLB1 NPR3 IGFBP6 ZFAND2A TLK2 DAG1 USP2 HLA-DQB3 PDGFRB RCCD1 ARGLU1 HIKESHI CADM1 NR1I2 LARS1 FRY ASGR2 FGF10 SKA2 HBB SLC5A2
P3H4 FDX1 IL27RA SLC2A1 INMT MMP25 TNFRSF11A WNT7B GSTP1 RAF1 P2RX1 CILK1 HYOU1 HRH1 CA3 CXCL11 ITGA8 CAST BSX PCSK2 C1QB OXTR ALG10 SAMD7 NDST1
MINK1 HLA-DQB1 CD27 ASGR1 IL6R SHBG WDR19 SERPINB6 MKNK1 CD6 PARD6A MID2 C1orf174 NAAA BCAS3 ERVW-1 MEPE OR2AK2 DGKE OR1L6 MMS22L OR2L8 HTN3 TPM1 S100A8
CRPPA SEC61G ARF5 MCM8 AQP8 HORMAD2 FJX1 FST AR TRPA1 DYNLT1 SLC17A1 ADAM17 PTPRD ANO1 HESX1 SLC6A17 SLC6A16 HPN NHERF2 TRPM8 PIGG ZHX2 ATP2B1 CD14
HDAC9 SP1 HOXD11 CCR6 GNAQ ZEB2 IFT172 RNF112 CCNI DGKH DHX15 ZEB1 TCF21 KCNJ12 PGK1 LCT IGFBP4 UGT1A3 CST6 ZHX3 ZDHHC2 PRSS1 IDO1 ATP6V0A1 NFIA
SCARF1 MAP4K2 GPNMB UGT1A7 FOLH1 SLC22A10 PDE4A CEACAM8 HCN3 SRRM2 ABCG2 KCNJ10 CCL7 MAP1LC3B CD48 DICER1 GATA2 TRIM21 TSC1 TFG APOC1 APEH NDUFB9 SHPK MMP16
RIMBP3 IGFBP5 GGT7 IFT43 SLC6A19 SLC9A6 PLA2G4A NOVA2 SEC24D NDUFS7 SRCIN1 RAPGEF3 EHD3 CUTA AQP10 CTSA TP63 SLC20A2 PURA KLHL24 EGF SIRPA PMS2P1 IGSF5 SHC4
CIAPIN1 PTGER1 ACTL7B SALL2 CLCN4 CDX2 XCR1 KLK4 SLC12A6 PTGFR LRP4 PTPRF NSD1 MRC1 SLC12A5 TMPRSS13 CTDSP2 SLC12A9 FAT4 HSF4 ADD3 CDC5L GLI3 SPRR2G GCA
OGN KCNK5 NPL MEMO1 TLR6 SLC12A8 MUC7 ACTL7A AMOTL1 LPP PCLO IQGAP1 ASIC2 FGFRL1 EPHB3 GJC1 IRF3 MAGI2 ADAM19 RPL10 TAS2R30 DNAJC16 ERCC5 NOL9 SLC26A9
GRHL1 CLPB CNPY3 SNX16 SCO1 HERC3 SLC26A2 PLEK2 SCTR KLHL2 TACR2 CLDN8 UBE2K THEM5 KITLG SORD CLMP LAMTOR3 CXCL5 SEMA4D ZNF224 ZBTB48 NONO GFRA1 LEF1
MVD REG3A FAM131C KCP PPOX APBB1 SLC25A20 SH3BP5 RPS26P6 NPEPPS SYNRG BNC1 MSRB2 HLA-DQB2 FMN2 NCAM2 GBP5 EMX2 ARNT TNFRSF6B FERMT2 SNRPB2 OTUB1 SLC18A3 IL4I1
CTCFL CGN FSCN1 SLC26A10P XPOT NTF4 GAL3ST1 SFMBT1 ZNF77 HERC4 MRC2 MSRB3 CARMIL1 TOB1 SIX5 IL17RA SPRY1 ST7 ZNF365 SCAMP2 UNG CFHR4 KLF5 CAPNS1 UBTD2
P2RY11 PPAN-P2RY11 IGLV2-14 MAPK10 SLC4A9 ATP6V1G3 SLC4A2 AGTRAP MUC2 CHRD ZNF266 SLC4A8 MT1B SKA3 TUB GAP43 CD300LG VPS33B PTGER2 HAVCR2 PHB1 KIF3B SDK1 SMARCC2 SLC26A5
ALG13 PALM FUT8 FBXL4 PGM1 ANO2 WNK2 RCC1 TSEN34 MAP2K5 MRPL58 NIBAN1 PCYT1A PTPRS CLCN7 RND3 DMBT1 LPAR4 FDCSP

Gene list: urinary system disease
A disease of anatomical entity that is located_in kidney, ureter, bladder and urethra. (Human Disease Ontology, DOID_18)
